GO term: regulation of non-canonical NF-kappaB signal transduction
Species: Rattus norvegicus
Database: Gene Ontology annotations
Description: Any process that modulates the frequency, rate or extent of the non-canonical NF-kappaB signaling cascade.
Identifier: GO:1901222
Synonyms: regulation of NIK/NF-kappaB cascade; regulation of NIK/NF-kappaB signaling; regulation of non-canonical NF-KB signaling; regulation of noncanonical NF-kappaB signaling; regulation of noncanonical nuclear factor kappaB (NF-kappaB) pathway
Parent terms: is a regulation of intracellular signal transduction
Regulates: regulates non-canonical NF-kappaB signal transduction
Child terms with annotated genes: negative regulation of non-canonical NF-kappaB signal transduction (46); positive regulation of non-canonical NF-kappaB signal transduction (65)
Aspect: biological process
Evidence codes: IBA biological aspect of ancestor; IEA electronic annotation; ISO sequence orthology

Genes annotated directly (10):
- Lime1 (Lck interacting transmembrane adaptor 1): acts upstream of or within, ISO
- Birc3 (baculoviral IAP repeat-containing 3): acts upstream of or within, ISO | involved in, IEA
- Nol3 (nucleolar protein 3): involved in, ISO
- Rassf2 (Ras association domain family member 2): acts upstream of or within, ISO | involved in, IBA
- Bcl3 (BCL3, transcription coactivator): involved in, ISO
- Tek (TEK receptor tyrosine kinase): acts upstream of or within, ISO
- Akip1 (A-kinase interacting protein 1): involved in, IEA
- Eda (ectodysplasin-A): involved in, IEA; ISO
- Ptpn22 (protein tyrosine phosphatase, non-receptor type 22): involved in, ISO
- Birc2 (baculoviral IAP repeat-containing 2): acts upstream of or within, ISO | involved in, IEA

Shown not to apply (3):
- Dlg1 (discs large MAGUK scaffold protein 1): involved in, ISO
- Ezr (ezrin): involved in, ISO
- Trim6 (tripartite motif containing 6): involved in, ISO

Further genes annotated to more specific terms (103):
Actn4, Adgrg3, Adipor1, Adissp, Ager, Ago1, Ago3, Ank3, App, C1qtnf3, C1qtnf4, Calr, Capn1, Ccl19, Ccn3, Cd74, Cd86, Cpne1, Crebbp, Cyld, Dab2ip, Ddx3x, Edar, Edaradd, Edn1,
Eif2ak2, Fbxw11, Foxj1, Glrx, Grem1, Havcr2, Hdac7, Hmgb1, Ifi35, Il18, Il18r1, Il1b, Laptm5, Lgals5, Litaf, Lrrc19, Map3k7, Mir132, Mir149, Mir15b, Mir182, Mir204, Mir21, Mir27b, Mir29b-3,
Mir29b1, Mir29b2, Mir494, Mir9-1, Mir9-2, Mir9-3, Mkrn2, Ndufc2, Nfkbia, Nlrc3, Nlrp12, Nlrp2, Nlrp3, Nmi, Nod1, Nod2, Nr3c2, Pdcd4, Peli1, Phb1, Phb2, Ppm1a, Ppm1b, Pycard, Rbck1,
Rc3h1, Rc3h2, Rela, Ripk1, Rps3, Rps3l1, Sash1, Sharpin, Smpd3, Sphk1, Spi1, Tnf, Tnfrsf11a, Tnfsf11, Tnfsf14, Traf1, Trem2, Trim15, Trim21, Trim26, Trim44, Trim55, Trim56, Trip6, Uaca,
Uxt, Vcp, Zc3h12a
